Organism: Rattus norvegicus
Source: miEAA, GO Annotations indirect mature

microRNAs (1):
- rno-miR-128-3p

microRNA set: rostrocaudal neural tube patterning (GO:0021903)
